Compound: Mianserin hydrochloride
Species: Homo sapiens
Database: DSigDB
Evidence: text mining of abstracts

Genes named with it (2):
- DDR2 (discoidin domain receptor tyrosine kinase 2): PMID 20732716, 22406168, 20807960, 24395141, 24058575, 21155988
- HTR4 (5-hydroxytryptamine receptor 4): PMID 21835193, 21441613, 21441613, 20177374, 24395141, 24324783
